# ZNF683 (zinc finger protein 683)

Organism: Homo sapiens
Source: ChEA3, ARCHS4 co-expression library
Content: the 300 genes whose expression follows the factor's most closely across public RNA-seq samples

Co-expressed genes (300):
FCRL6, NKG7, IGHV7-34-1, CD3E, GPR25, TRBV19, B2M, CD52, PTPRCAP, SH3BGRL3, ARHGDIB, CD3D, PRF1, CD8A, TXNDC2, SKAP1, PFN3, SPATA31C2, SPATA32, TRBV4-2, TBC1D28, FAM187B, TMEM191A, LIME1, KIF2B,
HLA-H, SPATA31D1, HLA-E, GZMH, GZMM, GARIN5B, PCED1B, SPATA31F1, LCK, CCL5, HCST, SPATA31D5P, TGFBR3, GARIN6, SPATA3, CFAP144P1, GARIN3, SPATA31A1, PRR30, GOLGA6B, KLRC4-KLRK1, BIN2, TRIM42, TMEM191C, GTF2IP20,
H1-7, RNF151, DNAJB8, SAMD3, GTF2IP12, ACTL7B, CCDC54, SRRM5, SEPTIN1, ODF1, IL2RG, PTGDR, SPATA31C1, GOLGA6L7, ACTBP9, PRM3, TBC1D3P2, HOMER2P2, TRGC2, GOLGA6L2, PVRIG, BIN2P1, GARIN1B, RAC2, GOLGA6D,
ACAP1, SPATA31D3, ARL2BPP3, PRM2, S1PR5, AKAP4, UBQLN3, GOLGA6L22, PRM1, SPATA31A3, TPPP2, TRAC, NPIPB4, HLA-J, CABS1, SPPL2C, TNP1, GTSF1L, TBC1D10C, CLEC2B, CD96, DUSP21, GOLGA6L10, LELP1, CTSW,
ARPC2, CD3G, ADAM6, SELPLG, TRBC2, TBC1D3F, TBC1D3B, NPIPB6, EMP3, CST7, S100A4, TSSK2, ACTRT2, RNF166, GOLGA2P6, OR2H1, PSMB9, OR7E104P, LAT, CCDC185, CIMAP2, NHERF1, RASAL3, OR7E156P, TBC1D3P1,
GOLGA6L6, TBC1D3G, GOLGA6L3P, GARIN2, TSSK6, SPATA31A5, ZAP70, HMGB4, SPANXN5, DBIL5P, CD247, LSP1, CXCR3, SLA2, PCSK4, TRGV9, TSPAN32, SPATA31F2P, ACTBP14, SIT1, GOLGA6L5P, CD8B, EVX2, GARIN4, RPS6P21,
UBQLNL, CCDC188, CD2, ACTG1P15, HCG4P3, ACTG1P19, PPP1R2C, NUP210P1, HOMER2P1, MYO1G, TMCO5B, SASH3, MROH5, PTPRC, SMCP, SLC25A1P3, ITGAL, PSTPIP1, KLRG1, ARHGAP25, FNDC8, GLIPR2, HTATIP2, CCDC196, VN1R32P,
GZMA, SPDYE4, TBX21, TRBC1, DAZAP2, STPG3, MYH7B, SPZ1, CST8, HLA-F, CD6, CTAGE1, SLC67A2, NSUN4, ADAM2, ACSBG2, ACTRT1, KLRK1, PYHIN1, UCP2, PRSS37, BPIFA3, TBC1D26, AGAP13P, RNASEH1P2,
CD5, GNLY, SPATA31E1, LRTM3, MTCO1P24, FSCB, APOBEC3G, GPSM3, SCML4, DRICH1, PDSS1P2, ABI3, ACTBP1, CD53, UBL4B, GAS2L1P2, PAGE3, ZBP1, GOLGA6C, GIMAP4, PPM1M, IL32, LRRC37A6P, SUN5, H1-9P,
CABYR, IL12RB1, DOK2, TCP11, LCP1, RASSF1, MYL12A, SYTL1, MS4A14, NPIPB7, CCDC88C, FAM238B, RHOF, CALR3, GOLGA6L17P, KLRD1, POLR1HASP, BTN3A1, DEF6, ACTL9, ADGRE5, RASSF5, CAPZA3, GOLGA6A, CORO1A,
EMB, CIMAP1D, MAP4K1, TTLL8, CLK2P1, IRF1, ITGB2, FAM209A, THEMIS, PRKCH, PSME2P2, FBXO39, ACTBP11, TRAV8-1, ARHGAP45, SH2D3C, CCDC63, TSSK1B, FAM186A, HLA-C, TRAF3IP3, PTGER2, GMFG, IFITM2, ISG20L2,
SH2D2A, CX3CR1, HSPA1L, NLRC3, LRRIQ4, IL2RB, GSTK1, ELOA2, SMKR1, TSPAN16, HCLS1, ACTBP2, PATL2, AOAH, CXCR4, CD300A, IQCF6, RBL2, TRAV13-1, PGK2, TPD52L3, LCP2, PEBP1P3, ALLC, ACTG1P23
